Organism: Homo sapiens
Source: Harmonizome dataset CTD Gene-Chemical Interactions
Set type: chemical
Association: gene-chemical associations by manual literature curation
Measurement: association by literature curation

Genes (7):
AKR1C1 AKR1C2 AKR1C3 ALB GLO1 PTGDR2 UGT2B7

Gene set: zomepirac
Link: http://ctdbase.org/detail.go?type=chem&acc=C020549
